Gene list: abdominal symptom
Species: Homo sapiens
Database: Harmonizome dataset GWASdb SNP-Phenotype Associations
Link: http://jjwanglab.org/gwasdb/gwasdb2/gwasdb2/go_trait/HP:0011458
Set type: phenotype
Association: gene-phenotype associations by manual GWAS curation
Measurement: genetic association by data aggregation from genome-wide association and other genetic association studies

Genes (432):
HBB, OR51F1, OR51B5, ABO, ATP2B4, WWOX, CDH13, RYR2, CHST11, DCLK1, POMGNT2, ZNF804A, DDC, NR1I2, KIAA1217, OR51E2, MAST2, GALNTL6, SLC24A3, DIS3L2, MTHFD1L, PLXNA4, CNNM1, PLEKHA6, PRKN,
PCDH15, FAM53B, NALF1, SCUBE1, AKAP6, CIAPIN1, CNTNAP2, STON2, MAML2, OSBPL1A, ERC2, MEIS1, MTMR10, HNMT, POLR2C, STAC, TSHZ2, ANKS1B, HNRNPUL1, ASTN2, PTPRD, OR13D1, GABRG3, LRRTM4, LOC648987,
ZNF329, KIF13B, IL2RB, HIVEP3, NTM, OPCML, LOC400927, LINC01587, DEPTOR, CPM, HIVEP1, DLC1, CRB1, OSTM1, PITPNC1, KRT1, NDP, ARL15, RGS7, DENND1B, FRMPD4, BCAS1, CSMD3, LRP1B, GUCY1A1,
ARHGAP31, STAMBPL1, KCNB2, CSMD1, CSMD2, STARD13, ADGRD1, SIRT4, SLC47A1, OCA2, NOS1, ARG1, CCDC162P, DBNL, DLGAP1, ZNF804B, CACNA2D3, GRID1, DRAM1, BORCS7, EBF3, APOLD1, MCTP1, FGF10, PPAT,
GNPTAB, OFCC1, SLC10A7, NHS, GRIK1, FA2H, CALCR, MALRD1, RPRD2, GALNT17, NPSR1, UNC5D, TAF3, SLC51A, EXT1, PTPRR, NTNG1, CAMK1D, MYLK, UBE2V1, ADAM28, CLPB, SGPP2, NAV2, SLC8A3,
CILK1, GPR37, ANK2, ADGRF5, ZFAND4, GSDMA, PDGFD, C8orf34, ZNF366, SDK1, GRM7, SLC9A1, ALDH4A1, LRP2, QSOX1, VGLL4, SMAD6, HPSE, COL25A1, CCDC28B, ANKRD22, APP, LOXL3, KLHL32, PTPRJ,
TRAPPC9, CPS1, HK2, DPYSL2, NLRC5, FSTL5, MAP3K7CL, RSPH14, PCSK2, FMNL3, ZNF473CR, AEBP1, SEL1L3, LOC285423, TECRL, SPATS2, E2F5, GK, BMP5, GPR88, FRMD5, PRDM14, SIGIRR, SUPT3H, SAMD9,
MAGI1, GALNT1, EGFR, VRK3, AIG1, SPMIP2, MDGA2, MAP2, SHLD1, CRMP1, ARFGEF1, ADGRF1, UTP25, FBXO21, PTPRT, KIRREL1, LOXHD1, STK31, ZC3HAV1, PRMT1, ZNF81, GUSBP11, ABCA1, SERGEF, DMD,
SPINK8, RAPGEF1, WDR33, LSAMP, NR3C2, PLA2G3, CYP2C8, CHD9, PXDNL, ANKFN1, NRXN3, ZNF385D, PCDH9, ERBB4, ELMO1, ADAMTSL3, TPK1, BMPR1B, CDH23, SCTR, SGCZ, SORCS3, EPHA5, QPRT, ARID1B,
ATP2C1, PPM1H, CNTNAP4, CRX, KCNAB1, PRKCE, ZNF468, GRID2, TTC7B, WDR25, USP45, CPT1A, PAX2, PAAF1, SLX9, DNAH11, ALPK3, SDHAF3, CADM1, AOX2P, KCNJ3, LHPP, LPA, FGF12, NRG3,
RPS6KA2, DEUP1, GRIN2B, PVT1, SMC6, KCNIP4, SLCO5A1, SEMA3A, SCCPDH, LINC00540, ARMC8, SOX5, FRMD4A, MEMO1, MATN2, GRM8, PREX1, NTN1, BMPR1A, CPLX2, IL33, TRPS1, COL27A1, SAMD9L, HEPHL1,
TCF4, TSPAN18, SRD5A3, TFEC, COL13A1, SEZ6L, LDB2, ESRRG, NGEF, UBE3C, EIF3E, FBLN1, ASS1, C6orf89, PVALEF, MIR99AHG, XYLT1, CEP57L1, AADAC, PTGER3, RFX2, GRIA4, HHLA2, HIF3A, TBC1D22A,
ZNF395, ZNF844, SMOC1, GBA3, PRR16, MLPH, LIMCH1, DOP1A, MACROD1, FER, NKX2-6, PROX1-AS1, CCDC3, GET1, DLG2, MYOM2, ZNF488, ADAMTS5, CHRM5, OR2L13, GLI2, PPP2R1B, CHN2, SORCS1, CADM2,
ABCC11, LOC339862, UMODL1, HS3ST4, SERPINB11, AKNAD1, GARIN1B, SCHIP1, COTL1, ATP9A, TLL1, KCTD16, WHRN, SUGCT, GNG4, IQCJ, ASPA, ELOVL6, GLIS3, MAD1L1, LUZP2, UBE2W, LOC728755, KCNB1, SBF2,
ATP6V1E1, LAMA2, TMEM132D, EIF3K, SPHKAP, DOCK1, PMEPA1, C1orf159, BTBD9, CDK8, STAT5B, LOC100287944, RIC8B, GRXCR1, MAN2B2, MACROD2, TMEM165, PADI3, CD38, CLOCK, CCDC174, THADA, SCN3A, SLC8A1, LINC01621,
NXPH1, NKAIN3, CTIF, FAM163A, IRAK3, CFAP299, DCAF4, TRMT9B, PARD3B, CSPP1, SLIT1, ATXN1, FGF6, ENTREP2, ABCC5, SNCA, LINC00578, DAB1, ITGB2, CFAP61, SAMD3, FAM111B, RELN, FRMD6, SPTBN1,
KIF16B, PDZRN3, PELP1, MICOS10-NBL1, SLC9A9, SGK1, LRP5L, ARHGAP15, SRGAP1, KMO, SNAP25, SGCD, CNTN5, CLIC5, LYN, SEMA3E, TOX, NUP160, MTHFS, DMXL1, PDCL2, CHD2, IKBIP, APAF1, PDZD7,
ABCA8, ZFYVE1, SLC2A5, TCF3, CACHD1, NBEA, RBFOX3
